Organism: Mus musculus
Source: Gene Ontology annotations
Aspect: molecular function
Evidence codes: IBA biological aspect of ancestor; IDA direct assay; IEA electronic annotation; IMP mutant phenotype; ISO sequence orthology; ISS sequence or structural similarity; TAS traceable author statement

Genes annotated directly (3):
- Smug1: enables, ISO; IEA; ISS PMID:12718543
- Tdg (thymine DNA glycosylase): enables, IBA; IEA; ISO
- Ung: enables, IDA PMID:10871356; IMP (occurs in B cell) PMID:15494304; TAS; IEA; 2 more

GO term: uracil DNA N-glycosylase activity
Catalysis of the cleavage of the N-C1' glycosidic bond between the damaged DNA base and the deoxyribose sugar, releasing a free base and leaving an apyrimidinic (AP) site. Enzymes with this activity recognize and remove uracil bases in DNA that result from the deamination of cytosine or the misincorporation of dUTP opposite an adenine.
Identifier: GO:0004844
Synonyms: uracil-DNA glycosylase activity
Parent terms: is a deaminated base DNA N-glycosylase activity
Child terms with annotated genes: single-strand selective uracil DNA N-glycosylase activity (1); G/U mismatch-specific uracil-DNA glycosylase activity (1)
